# Jurkat

Organism: Homo sapiens
Source: Harmonizome dataset Sanger Dependency Map Cancer Cell Line Proteomics
Set type: cell line
Association: gene-cell line associations by differential expression of genes across cell lines
Measurement: protein expression by mass spectrometry

Higher abundance (99):
- AAMP (angio associated migratory cell protein)
- ABRACL (ABRA C-terminal like)
- ACOT7 (acyl-CoA thioesterase 7)
- ACSS3 (acyl-CoA synthetase short chain family member 3)
- ADA (adenosine deaminase)
- AFF2 (ALF transcription elongation factor 2)
- AK6 (adenylate kinase 6)
- ARHGEF34P (Rho guanine nucleotide exchange factor 34, pseudogene)
- ASF1A (anti-silencing function 1A histone chaperone)
- BCL11B (BCL11 transcription factor B)
- BOLA1 (bolA family member 1)
- BRCA2 (BRCA2 DNA repair associated)
- C1orf52 (chromosome 1 open reading frame 52)
- C9orf78 (chromosome 9 open reading frame 78)
- CARM1 (coactivator associated arginine methyltransferase 1)
- CTPS2 (CTP synthase 2)
- DDI2 (DDI proteasomal shuttling factor 2)
- DDX49 (DEAD-box helicase 49)
- DHPS (deoxyhypusine synthase)
- DIAPH1 (diaphanous related formin 1)
- DNAAF10 (dynein axonemal assembly factor 10)
- DNAJC17 (DnaJ heat shock protein family (Hsp40) member C17)
- DNAJC9 (DnaJ heat shock protein family (Hsp40) member C9)
- DOHH (deoxyhypusine hydroxylase)
- DUT (deoxyuridine triphosphatase)
- ENY2 (ENY2 transcription and export complex 2 subunit)
- EPHX2 (epoxide hydrolase 2)
- ETS1 (ETS proto-oncogene 1, transcription factor)
- FKBP1A (FKBP prolyl isomerase 1A)
- FNBP1 (formin binding protein 1)
- GATAD2A (GATA zinc finger domain containing 2A)
- GBA1 (glucosylceramidase beta 1)
- GINS2 (GINS complex subunit 2)
- GINS3 (GINS complex subunit 3)
- GINS4 (GINS complex subunit 4)
- GLRX (glutaredoxin)
- GTF2B (general transcription factor IIB)
- HGH1 (HGH1 cochaperone)
- HTATSF1 (HIV-1 Tat specific factor 1)
- IPO8 (importin 8)
- LIG1 (DNA ligase 1)
- LOC100507393 (putative uncharacterized protein FLJ44672-like)
- LSM2 (LSM2 homolog, U6 small nuclear RNA and mRNA degradation associated)
- LSM3 (LSM3 homolog, U6 small nuclear RNA and mRNA degradation associated)
- LSM4 (LSM4 homolog, U6 small nuclear RNA and mRNA degradation associated)
- LSM7 (LSM7 homolog, U6 small nuclear RNA and mRNA degradation associated)
- LSM8 (LSM8 homolog, U6 small nuclear RNA associated)
- LZIC (leucine zipper and CTNNBIP1 domain containing)
- MED25 (mediator complex subunit 25)
- MED30 (mediator complex subunit 30)
- MRGBP (MRG domain binding protein)
- NIBAN2 (niban apoptosis regulator 2)
- NOSIP (nitric oxide synthase interacting protein)
- NUDC (nuclear distribution C, dynein complex regulator)
- OXSR1 (oxidative stress responsive kinase 1)
- P3H2 (prolyl 3-hydroxylase 2)
- PAK2 (p21 (RAC1) activated kinase 2)
- PCDHB4 (protocadherin beta 4)
- PLEKHA4 (pleckstrin homology domain containing A4)
- POLR2C (RNA polymerase II subunit C)
- POLR2I (RNA polymerase II subunit I)
- POMP (proteasome maturation protein)
- PPIH (peptidylprolyl isomerase H)
- PPM1D (protein phosphatase, Mg2+/Mn2+ dependent 1D)
- PPP2R1B (protein phosphatase 2 scaffold subunit Abeta)
- PRAMEF7 (PRAME family member 7)
- PRKRIP1 (PRKR interacting protein 1)
- PSMA5 (proteasome 20S subunit alpha 5)
- PSMG2 (proteasome assembly chaperone 2)
- PTPRF (protein tyrosine phosphatase receptor type F)
- PTPRN2 (protein tyrosine phosphatase receptor type N2)
- RANGRF (RAN guanine nucleotide release factor)
- RAP1GDS1 (Rap1 GTPase-GDP dissociation stimulator 1)
- RAPGEF2 (Rap guanine nucleotide exchange factor 2)
- RBBP4 (RB binding protein 4, chromatin remodeling factor)
- RNASEH2A (ribonuclease H2 subunit A)
- RNASEH2B (ribonuclease H2 subunit B)
- RNASEH2C (ribonuclease H2 subunit C)
- RNF126 (ring finger protein 126)
- RNF181 (ring finger protein 181)
- RNF25 (ring finger protein 25)
- RNY3P2 (RNY3 pseudogene 2)
- RUNX1 (RUNX family transcription factor 1)
- SATB1 (SATB homeobox 1)
- SIX6 (SIX homeobox 6)
- SMC1B (structural maintenance of chromosomes 1B)
- SUPT4H1 (SPT4 homolog, DSIF elongation factor subunit)
- SUPT5H (SPT5 homolog, DSIF elongation factor subunit)
- TCF12 (transcription factor 12)
- THYN1 (thymocyte nuclear protein 1)
- TMED8 (transmembrane p24 trafficking protein family member 8)
- TRIM28 (tripartite motif containing 28)
- TRIM32 (tripartite motif containing 32)
- TTTY16 (testis expressed transcript, Y-linked 16)
- UBE2B (ubiquitin conjugating enzyme E2 B)
- UBE2R2 (ubiquitin conjugating enzyme E2 R2)
- USF1 (upstream transcription factor 1)
- VPS51 (VPS51 subunit of GARP complex)
- YJU2 (YJU2 splicing factor homolog)

Lower abundance (98):
MRPL10, AUP1, MRPL15, ACO2, CD151, NUCB1, CXADR, NEU1, MRPL41, SPATS2, SQSTM1, NBN, CTNNB1, MRPS21, MVP, HNRNPUL2, TRIO, MRPL19, TMED4, MRPL28, PTRH2, GHITM, COQ9, JAGN1, SEC62,
FAM186A, SEC11A, NARS2, SRPRB, HACD3, RPP14, YIPF4, PHB1, DCP1B, LYRM4, FLOT1, DLST, FLOT2, NDUFB3, SLC25A10, CEP41, TM9SF1, ATF7, ECE1, CS, EI24, SAMM50, COG4, FAM177A1, PHB2,
STAG1, FUNDC2, SKIC2, MAP4K1, ATP2B1, BCS1L, NDUFB8, NUP160, FAM91A1, LOC100129636, ARFGEF3, NUDT19, PHF2, EDEM3, TOM1L1, MYO15A, GTPBP10, SEC13, ACBD5, PVR, SUMO3, AP3B1, EXD2, MSRB2, SIRT5,
MTO1, VEZF1, FCF1, POFUT1, RPS10P5, MRPS17, OGDH, TMEM192, OPA1, MARS2, NDC1, C8orf82, COG2, TAX1BP3, RAB2A, RHOT2, AASTH16, NDUFA10, AP1B1, UQCRFS1, PCCB, BCL2L12, GNB4

Link: https://cellmodelpassports.sanger.ac.uk/passports/SIDM01016
